# 26473382

Organism: Homo sapiens
Source: miEAA, miRBase Pubmed precursor

microRNAs (4):
- hsa-mir-3059
- hsa-mir-3085
- hsa-mir-6529
- hsa-mir-9851
